Disease: peroxisome biogenesis disorder 11B
Species: Homo sapiens
Database: Rat Genome Database disease ontology annotations
Description: A peroxisomal biogenesis disorder that is characterized by the overlapping phenotypes of neonatal adrenoleukodystrophy and infantile Refsum disease and that has material basis in homozygous mutation in the PEX13 gene on chromosome 2p15.
Identifier: DOID:0081439
Synonyms: PBD11B
Parent terms: is a autosomal recessive disease; is a peroxisomal biogenesis disorder
Evidence codes: IAGP association of genotype and phenotype

Genes annotated directly (1):
- PEX13 (peroxisomal biogenesis factor 13): IAGP from ClinVar; IAGP from OMIM; IAGP from ClinVar PMID:10332040; 1 more
